PFOCR Pathways 2023
Organism: Homo sapiens
Source: Enrichr
Each entry lists genes read from a pathway figure of a published paper.

## PMC3731320 F1
Genes: TLR2, NOD1, PAM, NOD2, TNF

## PMC3731598 F1
Genes: CD40, LAG3, CD70, CD28, BTLA, CTLA4, CD27

## PMC5535871 F5
Genes: YY1, IL6, E2F1, ATM, PRC1

## PMC7477297 F3
Genes: GSK3B, JUN, MEF2C, STAT3, PLP2, PGC, EEF2, GATA4

## PMC7585948 F10
Genes: MMP2, NOX4, MMP9, TGFBR1, TGFBR2, DHFR

## PMC3733021 F1
Genes: DOK1, LAG3, APC, BTLA, CSK, TIGIT, LAIR1

## PMC3733118 F2
Genes: MYD88, IL6, TIRAP, TLR4, CD44

## PMC7443512 F5
Genes: ACE2, ACE, STAT3, TMPRSS2, IL6R

## PMC3733544 F7
Genes: BRIP1, UBE2T, USP1, BRCA1, BRCA2, PALB2

## PMC3733582 F3
Genes: ACHE, APP, BCHE, COL4A1, HAND1, LAMA1, LAMB1, COLQ

## PMC3733802 F2
Genes: DAO, PLN, MYL2, MYL3, DMD, MYH7

## PMC5976976 F4
Genes: NQO1, MAF, APP, KEAP1, BCL2

## PMC3734089 F1
Genes: STAT3, ADM, SOX9, KRAS, MMP9

## PMC2448841 F5
Genes: MYD88, IRF5, STAT3, H2-M3, TRAF6, CSK, HLA-G, TLR4

## PMC3734242 F8
Genes: MYD88, PTPA, SRC, MMP3, TRAF6, TRADD, TRAF2

## PMC3735083 F1
Genes: CUL3, CDK1, CDK12, MTOR, KLHL20, PIN1, PML

## PMC3735686 F1
Genes: PCNA, ERCC1, POLE, RCC1, XPA, LIG3

## PMC3735949 F6
Genes: CPT2, FASN, FAS, MLYCD, CD36, CLYBL

## PMC3736320 F1
Genes: PDGFRB, EGF, HGF, NRG1, PTEN, MET, IGF1R, CDC25C

## PMC7403894 F1
Genes: TLR2, TLR1, GSK3B, HSF1, NLRP3, TLR6, SIRT1, TLR4

## PMC3736525 F4
Genes: IGBP1, MMP7, SP1, APC, MMP2, TIMP2, MMP9, IGF1R

## PMC4741978 F3
Genes: RELA, LTBR, TNFRSF13C, TRAF3, TRAF2, NFKB1, RELB, NFKB2

## PMC3737373 F9
Genes: EGF, LIMK1, MAP1B, TIAM1, CD44

## PMC3737722 F7
Genes: CDON, BOC, SMO, PTCH2, GAS1, PTCH1

## PMC3737723 F8
Genes: FOXD3, GRN, SOX10, NPB, TFAP2A

## PMC3739348 F6
Genes: APC, CASP6, CDK6, CDK4, FAS, CDK1, MDM2

## PMC3740204 F2
Genes: NOTCH4, SRC, NOTCH1, E2F1, E2F3, VASH1, EZH2

## PMC3740364 F1
Genes: MAVS, TBK1, TRAF6, IRF3, TRIM25, TRAF3, IRF7

## PMC3741506 F1
Genes: AIM2, CASP8, CASP9, NLRP3, BAX, CASP3, CASP1, BID

## PMC3742039 F3
Genes: IL1A, IL6, PTPN11, LIF, PLG, EGFR

## PMC3742223 F1
Genes: INS2, INSR, TRO, IMPACT, SIRT1, INS

## PMC3742248 F2
Genes: LEFTY2, LEFTY1, SOX2, NR2F2, NANOG, TCF3, NODAL

## PMC3822617 F3
Genes: ARC, BAD, FAS, BAX, FADD, BID

## PMC7399146 F4
Genes: APAF1, BDNF, FAS, BAX, FADD, NGF

## PMC3742659 F2
Genes: SEMA3A, EGF, PTEN, MTOR, EGFR

## PMC3743096 F4
Genes: RUVBL1, RHEB, RUVBL2, VHL, ATF4

## PMC3743157 F3
Genes: RB1, CDKN2A, CDK6, SMO, CDK4, SUFU, PTCH1, GLI1

## PMC3744227 F1
Genes: RELA, EGF, GSK3B, IL6R, MTOR, EGFR, MDM2

## PMC3744328 F1
Genes: HDAC1, DNMT3A, XPC, SAE1, RANGAP1

## PMC3744367 F1
Genes: RHEB, MLST8, TSC2, TSC1, MTOR

